# cerebellar cortex

Organism: Homo sapiens
Source: Harmonizome dataset TISSUES Text-mining Tissue Protein Expression Evidence Scores
Set type: tissue
Association: protein-tissue associations from automated text-mining of biomedical literature
Measurement: association by text-mining

The superficial gray matter of the cerebellum. It consists of three layers, the stratum moleculare, stratum granulosum, and stratum purkinjense. (BRENDA Tissue and Enzyme Source Ontology, BTO_0000043)

Genes (1078):
CALB1, ATXN1, GRM1, SLC1A6, PVALB, GRID2, CALB2, CHAT, TH, CBLN1, GAD2, CACNA1A, ITPR1, SACS, GJD2, GLUD2, RELN, PRNP, SYP, SLC1A3, GRIA1, ATXN2, BDNF, PCP2, SCN8A,
GRIA4, PTF1A, ATXN7, NPC1, PLCB4, ATXN3, SLC6A1, RCVRN, SPTBN2, GAD1, SLC17A7, CA4, GFAP, AGTPBP1, GRID2IP, SST, SLC17A6, PLEKHG4, PRKCG, RORA, SDF4, ATP2B2, GRM4, CNR1, CBLN2,
EN2, TAC1, SKOR2, OPN4, MARCHF7, GRM2, ACHE, DSCAM, MAP2, ITPR3, CNTN2, SHH, SLC1A2, CALM1, CALM2, NTF3, KCNC1, GPHN, FOS, CALM3, BCS1L, RGS8, GRIK1, NPC2, PPP1R17,
RHO, CRH, GABBR1, SYN1, GRIA2, NGF, FOXN4, GDF5, ASTN1, TAP1, KCNA2, DNER, GRM5, RICTOR, DSE, PAX6, MAP1A, RBFOX3, NGFR, ATOH7, KCNC3, BSN, MAP1B, ADCYAP1, SLC17A8,
VSX2, KLHL1, GLRA3, NTS, ISL1, ATM, AFG3L2, CDR2, DPYSL5, FGF14, GRIN2A, NPY, PICK1, UBE3A, AMPH, DNAH8, TOR1A, HPCAL1, BARHL2, CSTB, CACNA2D2, TRPC3, ATOH1, STX1A, GLB1,
CDK5, NPS, CBLN3, POU4F1, CSAD, ENO2, CA13, BEAN1, RYR1, MAPT, SLC32A1, GRM7, ATCAY, DMD, ANK3, IGF1, CASP3, ABAT, DNAAF10, ARHGAP26, GRIN2D, PTPRR, FAAH, PAX2, CBLN4,
POU4F2, ATXN1L, GJC1, HAPLN4, NEFH, VLDLR, RBM10, ANP32A, NRGN, PRIMA1, SCRG1, NLGN2, PSAP, GAP43, GUCY2C, PNMA2, MAP4, TWNK, NPR1, NEUROD1, NES, PTPRZ1, NEUROD4, CABP5, NTM,
KCNA1, EBF2, MED12, HPCA, DAGLA, MAGI2, CDH8, DECR1, NTF4, EN1, WDR81, NFASC, CCK, THY1, PRND, PCDHA1, MGLL, CA8, JUN, FOXP2, CAMK4, GLUL, HERC3, SMPD1, GRIN2C,
SLC1A7, PNMT, GDNF, UNC5C, TNC, GRIA3, BAZ2A, DNTT, TECTA, ZNF385A, HSPA4, GABARAP, SKOR1, GLS, PREX2, CNTF, EPHA4, MYO5A, ZIC1, FUT4, GCG, PCDH11Y, SRSF9, TNR, TTPA,
CTSA, PCDH11X, MBP, LRCH4, NEFL, COX5A, SLC16A7, ATP2B3, NDUFB11, EPHB3, TSC2, GLS2, NOP56, SCGN, PTCH1, PCDH10, GRIN2B, SHANK2, BAX, USP14, PCP4, CRHR1, CTBP2, KCNA6, STRN4,
AQP4, SLC4A10, DSCAML1, TRNAU1AP, LRP8, GLRA1, RTN4, PRKG2, MFSD8, SCN10A, NCS1, THAP1, DBH, B3GAT1, SYT1, DGKI, PTN, HOMER1, AFF2, SEMA3A, KLRG2, NRCAM, CLEC2L, GNA15, SNAP23,
PCNA, TOE1, HES3, GNA11, HTR1A, DAG1, KCNMA1, RPGRIP1, RLBP1, CALCA, CNIH2, HCN1, AGAP3, RAB24, SLC18A3, CABP1, CNTN6, PRKN, CDH4, TTBK2, SGCE, OLIG2, CPLX2, SYNPR, NRL,
DGKG, TUBA1A, G2E3, TMEM25, BCL2L1, SNED1, HSD17B4, RTN4R, SEMA4G, FKTN, PRKCI, PAF1, HMOX2, RPGR, FGF2, STARD6, ADCY2, HGFAC, GLI1, KCNK17, RHBDL3, ADORA1, ATXN2L, NRBP2, CASQ1,
NCAM1, CASQ2, FXN, SYT14, GRIP1, SLC9A7, ALB, SOD2, CDH7, KCNC4, LYRM4, NTN1, PMM2, KCNJ9, FMR1, P2RX2, DCC, P2RX1, PDE1B, LRRC41, NR2C2, PENK, IQSEC3, TBR1, SV2B,
DES, HS1BP3, HOMER3, IFT25, CREB1, RD3, CRYGD, NUMBL, CDH19, CDC42BPG, CIRSR, CPLX1, TPH1, BCHE, PLA2G3, RYR2, ATP2A3, TSPAN5, YWHAH, NEFM, DGKB, ALDH5A1, SCN2A, MAB21L2, CA2,
CHRNA4, HMOX1, PSEN1, NENF, FGF1, RLIM, TRPC1, DLL1, KCNV1, CLN5, LINGO1, OPN5, HK1, CPNE4, PDYN, NEUROD2, ALPK1, ANK1, SV2C, PLA2G6, LHX9, KCNC2, FEM1C, GNAQ, DDC,
ADRA2B, PLXDC1, PPP1R9B, SMO, INA, CAMK2G, ATP2A2, CACNA1G, SLC18A2, NEUROG1, SIGMAR1, SRC, MAOB, DTNB, GAS7, CA1, CEND1, RGS7, KIAA0319L, BAIAP2, S100B, BHLHE22, NCAN, RNASE2, CA3,
C9orf72, RGS7BP, APP, UNC13B, PTPA, LINGO2, TACR1, FTL, SHANK3, PTPN11, PRKG1, DISP3, SYT2, ISL2, ALPP, PITPNB, PITPNM1, UGCG, ROBO3, TTLL1, PCLO, GPR37L1, ACTB, PCDH7, FYN,
PPT1, NT5E, TARP, CNP, EFHC1, CDC20, PPP1R16B, ALPG, VEZF1, ITPR2, ALPL, RBM17, VPS18, CNTN1, MARCKS, MED27, TSPOAP1, ASCL1, RYR3, GRIK4, HAPLN1, KCNAB1, KCNK9, LUZP6, LHX1,
PPFIA3, CELSR2, CHGB, AFF1, FABP7, SLC30A1, ACTG1, ANP32E, ESR2, FTH1, PITPNA, ITPKB, CEP120, GALR1, PRPH2, SSTR3, PTPRD, CRTAM, AP4B1, MANF, SDK2, PTPN12, DCX, MEGF9, OPCML,
NOTCH1, PXDNL, PLXNB2, COA8, CA14, PLCB3, PLAT, VAPA, LHX5, XPA, FGF9, IGF1R, CDH2, CALR, MDK, KCNH6, ALDOC, PRAF2, NR1D1, AGBL4, KIRREL3, CPLX4, SIAH1, CYTH4, ID4,
SPIRE2, OPA1, UTP3, MAPK8IP2, KIF17, TYRO3, SPTAN1, LLGL1, POU4F3, GAL, GDF10, NEDD4, RGS6, KCNJ10, TRH, MGAT5, MEGF11, AQP11, IQSEC1, L1CAM, CDH6, PACSIN1, ECE1, KCTD11, MAPK8IP3,
GABBR2, ERC1, SHANK1, CNTNAP1, STRN, SNTG2, APTX, KCNJ3, PCDHA10, PLEK, OXR1, KCNN3, PITPNM2, ODC1, ASTN2, SLC5A5, INPP4A, MECOM, HTR5A, KIRREL2, CLIC6, RANBP3, MGAM, P2RX4, VIP,
CELSR1, BHLHE23, ASIC1, SNAP25, PROX1, DNAJC3, SORL1, MEA1, CLN6, SMUG1, KLF10, PANX3, UCN, NELL2, FRMD3, PER1, GOT2, THRA, B3GALT6, PPFIA1, MPRIP, BECN1, PHGDH, PDE5A, ZDHHC8,
CDR2L, CELSR3, SLC25A20, LYST, DPP7, SGK2, SCG2, MOB4, DBN1, VPS33A, PDE1A, GPX1, GOT1, CTXN1, RBFOX1, MTSS1, ARC, GLRA2, ADGRG1, ABHD12, ADRA2C, NIPSNAP1, CHN1, VPS72, GCGR,
INS, SIL1, KHK, CRX, CDK5R2, CDKL2, SRPX2, KLC3, RAB4B, CDC37L1, EGR1, FMN1, GPX4, NTRK2, CRIPT, CADPS2, SCN1A, ZNF423, UNC13C, NECTIN3, CAPS2, ID2, ECE2, THRSP, HCN4,
AKT1, CABP2, KCNH1, MAG, EHMT1, PPM1F, SUCLG2, FBXO25, P2RX7, RAB43, HSPA8, CNTNAP2, PLXDC2, FGF8, ACP3, STXBP1, CCND2, CLMN, TOM1L1, DRD2, WNK2, AQP1, SEMA6A, SHC3, CSN3,
BMAL1, FJX1, MCF2, KIF3C, NOTCH2NLA, ACP2, CEMIP2, NSF, ST6GALNAC5, TF, CAT, NOTCH2, SIAH2, RIMS1, PI4K2A, AARS1, STMN2, GDF7, SOX1, IREB2, PSEN2, SNCAIP, BCLAF1, GCN1, GRIN3A,
WNT7B, PRMT8, TRHDE, SLC22A17, IGSF11, LHX3, SYT17, PDE1C, GJA1, MTNR1B, KLK8, CRHR2, SCN3A, ATP2B1, AUTS2, CNGA1, PDE9A, ATRN, CPEB1, KCNK13, DGKA, C3AR1, FGFR4, PRKAR2B, CERKL,
PEX13, STX6, PFN3, CPLX3, SYNJ2BP, GPX5, PITX3, NOS1, CTSD, MED14, P2RX3, NOS3, RAD50, KCNJ2, VSX1, ZIC3, SPTB, NXN, DLGAP2, MEF2A, KCTD12, TRIM9, SLC39A7, MECP2, DLG1,
DPF1, NAP1L5, STIM2, TMEFF1, CHGA, DNM2, SLC26A11, CNTN3, IDS, DAO, PLCD1, HSD3B1, LSAMP, SLC7A3, ADA, SLC30A4, CAMKK1, RAC3, TXNRD2, HSPB3, ROM1, KCNAB3, NGB, RAC1, NCDN,
SDK1, RNF139, ADAM11, ACKR1, SLC17A9, TSC1, SYNJ2, HMCN1, SNTG1, CARD17P, NDRG3, CUL1, XRN2, SELENOW, TAMALIN, SLC30A7, ELAVL3, STIP1, HIF3A, CYTL1, MRE11, NR2E3, QKI, GRM8, DRD3,
G6PD, ANKRD6, SRSF1, AIF1, SLC12A6, SP4, GNB3, RIPK4, ADCYAP1R1, SYBU, VCX, SLC9A6, TPP1, BCAN, POMGNT1, PYGB, ARSA, SOX2, GPR45, PYGL, VCX2, CHST15, NDUFA12, SDC3, RBPJ,
VIM, NEU1, STK26, FLRT3, MT3, TSGA10, JAG1, PTBP2, MRPL49, GAL3ST1, S100A5, ITGA2, CYBB, PTBP1, BIN2, HYOU1, AP1G1, LRRC4, ALG1, THUMPD1, CERS6, STK4, ARPP19, S100A13, SYNPO,
GJC2, EMG1, PURA, SLC30A3, SNAP91, ATG4C, HAND2, PGF, EDN2, DLAT, UGT8, FIG4, TNK2, VCAN, CLIC4, RERE, KCNIP4, ANPEP, ATP6AP1, F2, SOX9, WNT8B, ATP2B4, MAB21L1, WDR36,
ONECUT2, PAH, TENT2, MEGF10, ADH7, SPTBN1, GNAT1, BLVRA, SEMA3F, SIM2, FNDC3A, CXCR5, TPST1, FAT3, CKMT1B, SLC25A17, MAP3K12, RBPMS, CAPNS1, POU6F2, MNT, IPPK, OPRK1, PTPRB, DDB1,
TGIF2, MME, GPR17, CD276, PDHB, PAFAH1B1, MATN3, GAS1, BARHL1, DLG4, SNRPN, KCNH5, DHH, ERCC5, S100A6, PRCD, KLF6, STX4, NEUROD6, RGMA, GFRA1, MMP8, BTRC, ADH4, ANXA7,
PLXNA2, DPYSL2, ANXA6, SSTR4, TUBG1, LAMA2, GOT1L1, HSPE1, PPP2CB, SARS1, MNX1, PLCH2, SIX3, EFNA1, CXCL14, BTNL2, TP63, RAMP1, FBXO17, CRY2, ABCD4, NOC2L, DAGLB, PLXNA4, GRM6,
NPDC1, NCOA1, LHX4, ABHD6, LYN, BMP3, RHOT1, VGLL3, KCND3, NLGN3, CCS, RIC8A, FEM1B, GNAL, ADPRH, MFN1, ARR3, TGM4, PDLIM3, KLF9, GABARAPL2, PAGE5, RGPD3, RHOQ, PLA2G4A,
INPP5A, ERP44, KCNJ6, ANK2, RAB6A, IDUA, KIF3A, NPR3, LATS1, FOXP4, CDKN2D, GUSB, SMAD4, CCNB3, SPG7, GNRHR2, GNS, TIMM23, CUL3, MAP2K4, KCNJ4, NSUN2, CAMK2B, STMN3, GRIN1,
PTPRA, RTN1, CORO1C, NFKBIZ, PLAAT5, CAMTA1, MAS1, SCN5A, CDK5RAP3, CHORDC1, VGLL2, AQP12A, EEA1, CAPS, MTNR1A, SNCB, PACSIN2, GJA5, PRSS50, ZFYVE26, PDSS2, NPPC, SP6, PDLIM4, CIZ1,
LRRK2, RANBP9, NAGLU, KCNA4, COBL, KCNJ16, GPR139, ELOVL4, PHYH, CAPZB, KCNJ1, HSPA5, IGFBP5, MLNR, MAPK10, CAPN6, CACNA1S, CNTLN, KIAA0586, ULK1, IL1RAPL1, KCNIP2, CERS1, SNTB2, RNMT,
POU6F1, NDRG4, EFNA5, SPTBN4, UBQLN2, SCTR, RPE65, ROBO2, SCN4A, CAV3, MAPK8IP1, NRN1, ONECUT1, PTPN3, TNS2, GLUD1, SKP1, USP9Y, EBF1, APOD, TJP1, ASIC3, CSPG5, MIR133B, HES5,
YES1, SLC6A7, GJA8
